microRNA set: mRNA surveillance pathway
Species: Homo sapiens
Database: miEAA, KEGG mature

microRNAs (1330):
hsa-let-7a-3p, hsa-let-7a-5p, hsa-let-7b-3p, hsa-let-7b-5p, hsa-let-7c-5p, hsa-let-7d-5p, hsa-let-7e-5p, hsa-let-7f-1-3p, hsa-let-7f-2-3p, hsa-let-7f-5p, hsa-let-7g-5p, hsa-let-7i-3p, hsa-let-7i-5p, hsa-miR-1-3p, hsa-miR-100-3p, hsa-miR-100-5p, hsa-miR-101-3p, hsa-miR-101-5p, hsa-miR-103a-3p, hsa-miR-106a-5p, hsa-miR-106b-3p, hsa-miR-106b-5p, hsa-miR-107, hsa-miR-10a-3p, hsa-miR-10a-5p,
hsa-miR-10b-5p, hsa-miR-1178-3p, hsa-miR-1180-3p, hsa-miR-1184, hsa-miR-1185-1-3p, hsa-miR-1185-2-3p, hsa-miR-1185-5p, hsa-miR-1193, hsa-miR-1203, hsa-miR-1205, hsa-miR-1207-5p, hsa-miR-122-5p, hsa-miR-1226-3p, hsa-miR-1226-5p, hsa-miR-1227-3p, hsa-miR-1227-5p, hsa-miR-1229-3p, hsa-miR-1233-5p, hsa-miR-1236-5p, hsa-miR-1237-3p, hsa-miR-1237-5p, hsa-miR-1238-3p, hsa-miR-124-3p, hsa-miR-124-5p, hsa-miR-1247-3p,
hsa-miR-1248, hsa-miR-1249-5p, hsa-miR-1250-3p, hsa-miR-1251-3p, hsa-miR-1252-3p, hsa-miR-1252-5p, hsa-miR-1253, hsa-miR-1255a, hsa-miR-1255b-2-3p, hsa-miR-1255b-5p, hsa-miR-1256, hsa-miR-125a-3p, hsa-miR-125a-5p, hsa-miR-125b-2-3p, hsa-miR-125b-5p, hsa-miR-126-5p, hsa-miR-1260b, hsa-miR-1262, hsa-miR-1265, hsa-miR-1266-3p, hsa-miR-127-5p, hsa-miR-1270, hsa-miR-1271-3p, hsa-miR-1271-5p, hsa-miR-1273h-5p,
hsa-miR-1275, hsa-miR-1276, hsa-miR-1277-5p, hsa-miR-1278, hsa-miR-1279, hsa-miR-128-1-5p, hsa-miR-128-2-5p, hsa-miR-128-3p, hsa-miR-1283, hsa-miR-1285-3p, hsa-miR-129-5p, hsa-miR-1293, hsa-miR-1294, hsa-miR-1295a, hsa-miR-1296-5p, hsa-miR-1297, hsa-miR-1298-5p, hsa-miR-1299, hsa-miR-1301-5p, hsa-miR-1302, hsa-miR-1303, hsa-miR-1304-3p, hsa-miR-1306-5p, hsa-miR-1307-3p, hsa-miR-130a-5p,
hsa-miR-130b-3p, hsa-miR-130b-5p, hsa-miR-132-3p, hsa-miR-1321, hsa-miR-1322, hsa-miR-1323, hsa-miR-1324, hsa-miR-133b, hsa-miR-134-3p, hsa-miR-134-5p, hsa-miR-1343-3p, hsa-miR-1343-5p, hsa-miR-135b-5p, hsa-miR-136-5p, hsa-miR-137-3p, hsa-miR-139-3p, hsa-miR-140-3p, hsa-miR-141-5p, hsa-miR-142-3p, hsa-miR-142-5p, hsa-miR-143-3p, hsa-miR-143-5p, hsa-miR-144-3p, hsa-miR-1468-3p, hsa-miR-146a-3p,
hsa-miR-1470, hsa-miR-147a, hsa-miR-148a-5p, hsa-miR-148b-3p, hsa-miR-149-3p, hsa-miR-149-5p, hsa-miR-150-5p, hsa-miR-151a-5p, hsa-miR-151b, hsa-miR-153-5p, hsa-miR-1538, hsa-miR-154-5p, hsa-miR-155-5p, hsa-miR-15a-5p, hsa-miR-15b-5p, hsa-miR-16-2-3p, hsa-miR-16-5p, hsa-miR-17-3p, hsa-miR-17-5p, hsa-miR-181a-5p, hsa-miR-181b-5p, hsa-miR-181c-5p, hsa-miR-181d-5p, hsa-miR-182-3p, hsa-miR-182-5p,
hsa-miR-1825, hsa-miR-1827, hsa-miR-183-3p, hsa-miR-183-5p, hsa-miR-185-3p, hsa-miR-185-5p, hsa-miR-186-3p, hsa-miR-186-5p, hsa-miR-187-5p, hsa-miR-188-5p, hsa-miR-18a-3p, hsa-miR-18a-5p, hsa-miR-1909-3p, hsa-miR-1909-5p, hsa-miR-190a-3p, hsa-miR-190a-5p, hsa-miR-190b-5p, hsa-miR-1910-3p, hsa-miR-1913, hsa-miR-1914-3p, hsa-miR-1914-5p, hsa-miR-1915-3p, hsa-miR-192-3p, hsa-miR-192-5p, hsa-miR-193a-3p,
hsa-miR-193a-5p, hsa-miR-193b-3p, hsa-miR-193b-5p, hsa-miR-194-3p, hsa-miR-195-3p, hsa-miR-195-5p, hsa-miR-196a-3p, hsa-miR-196a-5p, hsa-miR-197-3p, hsa-miR-1976, hsa-miR-199a-3p, hsa-miR-199a-5p, hsa-miR-199b-3p, hsa-miR-199b-5p, hsa-miR-19a-3p, hsa-miR-19a-5p, hsa-miR-19b-1-5p, hsa-miR-19b-2-5p, hsa-miR-19b-3p, hsa-miR-200b-3p, hsa-miR-200c-3p, hsa-miR-200c-5p, hsa-miR-202-3p, hsa-miR-202-5p, hsa-miR-203a-3p,
hsa-miR-203b-3p, hsa-miR-204-3p, hsa-miR-204-5p, hsa-miR-205-3p, hsa-miR-205-5p, hsa-miR-206, hsa-miR-208a-5p, hsa-miR-208b-5p, hsa-miR-20a-5p, hsa-miR-20b-5p, hsa-miR-21-5p, hsa-miR-211-5p, hsa-miR-2110, hsa-miR-2115-3p, hsa-miR-2117, hsa-miR-212-5p, hsa-miR-214-3p, hsa-miR-214-5p, hsa-miR-215-5p, hsa-miR-216a-5p, hsa-miR-216b-3p, hsa-miR-216b-5p, hsa-miR-218-2-3p, hsa-miR-218-5p, hsa-miR-219a-2-3p,
hsa-miR-219b-3p, hsa-miR-221-3p, hsa-miR-221-5p, hsa-miR-222-3p, hsa-miR-223-5p, hsa-miR-224-3p, hsa-miR-224-5p, hsa-miR-2276-3p, hsa-miR-2277-3p, hsa-miR-2355-3p, hsa-miR-2355-5p, hsa-miR-2392, hsa-miR-23a-3p, hsa-miR-23b-3p, hsa-miR-23c, hsa-miR-24-3p, hsa-miR-2467-3p, hsa-miR-25-3p, hsa-miR-2681-5p, hsa-miR-2682-3p, hsa-miR-2682-5p, hsa-miR-26a-2-3p, hsa-miR-26a-5p, hsa-miR-26b-5p, hsa-miR-27a-3p,
hsa-miR-27b-3p, hsa-miR-28-5p, hsa-miR-2909, hsa-miR-29c-5p, hsa-miR-300, hsa-miR-302a-5p, hsa-miR-302b-5p, hsa-miR-302c-5p, hsa-miR-302d-5p, hsa-miR-302f, hsa-miR-3064-5p, hsa-miR-3065-5p, hsa-miR-3074-5p, hsa-miR-30a-3p, hsa-miR-30a-5p, hsa-miR-30b-3p, hsa-miR-30b-5p, hsa-miR-30c-1-3p, hsa-miR-30c-2-3p, hsa-miR-30c-5p, hsa-miR-30d-5p, hsa-miR-30e-3p, hsa-miR-30e-5p, hsa-miR-31-3p, hsa-miR-31-5p,
hsa-miR-3115, hsa-miR-3116, hsa-miR-3117-3p, hsa-miR-3118, hsa-miR-3121-3p, hsa-miR-3122, hsa-miR-3123, hsa-miR-3124-3p, hsa-miR-3125, hsa-miR-3126-5p, hsa-miR-3127-3p, hsa-miR-3129-5p, hsa-miR-3130-3p, hsa-miR-3130-5p, hsa-miR-3133, hsa-miR-3134, hsa-miR-3135b, hsa-miR-3136-5p, hsa-miR-3138, hsa-miR-3139, hsa-miR-3140-3p, hsa-miR-3145-3p, hsa-miR-3148, hsa-miR-3149, hsa-miR-3150a-3p,
hsa-miR-3150a-5p, hsa-miR-3150b-3p, hsa-miR-3150b-5p, hsa-miR-3152-3p, hsa-miR-3152-5p, hsa-miR-3153, hsa-miR-3154, hsa-miR-3156-3p, hsa-miR-3158-5p, hsa-miR-3159, hsa-miR-3160-3p, hsa-miR-3160-5p, hsa-miR-3161, hsa-miR-3162-5p, hsa-miR-3163, hsa-miR-3165, hsa-miR-3169, hsa-miR-3170, hsa-miR-3175, hsa-miR-3178, hsa-miR-3179, hsa-miR-3180, hsa-miR-3180-3p, hsa-miR-3183, hsa-miR-3184-3p,
hsa-miR-3185, hsa-miR-3186-3p, hsa-miR-3187-3p, hsa-miR-3187-5p, hsa-miR-3189-3p, hsa-miR-3189-5p, hsa-miR-3190-3p, hsa-miR-3190-5p, hsa-miR-3192-5p, hsa-miR-3194-3p, hsa-miR-3196, hsa-miR-3199, hsa-miR-32-5p, hsa-miR-3200-3p, hsa-miR-3202, hsa-miR-320a-3p, hsa-miR-320b, hsa-miR-320c, hsa-miR-320d, hsa-miR-320e, hsa-miR-323a-3p, hsa-miR-323a-5p, hsa-miR-324-3p, hsa-miR-324-5p, hsa-miR-326,
hsa-miR-328-5p, hsa-miR-329-3p, hsa-miR-330-3p, hsa-miR-331-3p, hsa-miR-331-5p, hsa-miR-335-3p, hsa-miR-335-5p, hsa-miR-337-3p, hsa-miR-338-5p, hsa-miR-33a-3p, hsa-miR-33a-5p, hsa-miR-33b-3p, hsa-miR-33b-5p, hsa-miR-340-3p, hsa-miR-340-5p, hsa-miR-342-5p, hsa-miR-345-3p, hsa-miR-346, hsa-miR-34a-3p, hsa-miR-34a-5p, hsa-miR-34b-3p, hsa-miR-34b-5p, hsa-miR-34c-3p, hsa-miR-34c-5p, hsa-miR-3529-3p,
hsa-miR-3529-5p, hsa-miR-3605-5p, hsa-miR-3606-3p, hsa-miR-3609, hsa-miR-361-5p, hsa-miR-3611, hsa-miR-3612, hsa-miR-3613-3p, hsa-miR-3614-5p, hsa-miR-3616-5p, hsa-miR-3619-5p, hsa-miR-362-3p, hsa-miR-3622b-5p, hsa-miR-363-5p, hsa-miR-3646, hsa-miR-3650, hsa-miR-3652, hsa-miR-3658, hsa-miR-365a-3p, hsa-miR-3660, hsa-miR-3661, hsa-miR-3662, hsa-miR-3663-5p, hsa-miR-3664-3p, hsa-miR-3664-5p,
hsa-miR-3668, hsa-miR-3671, hsa-miR-3672, hsa-miR-3674, hsa-miR-3675-5p, hsa-miR-3679-3p, hsa-miR-3679-5p, hsa-miR-3680-3p, hsa-miR-3680-5p, hsa-miR-3684, hsa-miR-3686, hsa-miR-3688-3p, hsa-miR-3689a-3p, hsa-miR-3689a-5p, hsa-miR-3689b-3p, hsa-miR-3689b-5p, hsa-miR-3689c, hsa-miR-3689d, hsa-miR-3689e, hsa-miR-3689f, hsa-miR-3692-3p, hsa-miR-3714, hsa-miR-371a-5p, hsa-miR-371b-3p, hsa-miR-371b-5p,
hsa-miR-372-5p, hsa-miR-373-5p, hsa-miR-374b-3p, hsa-miR-374c-3p, hsa-miR-375-3p, hsa-miR-376a-2-5p, hsa-miR-377-3p, hsa-miR-377-5p, hsa-miR-378a-3p, hsa-miR-378a-5p, hsa-miR-378b, hsa-miR-378c, hsa-miR-378d, hsa-miR-378e, hsa-miR-378f, hsa-miR-378g, hsa-miR-378h, hsa-miR-378i, hsa-miR-379-3p, hsa-miR-379-5p, hsa-miR-380-3p, hsa-miR-381-3p, hsa-miR-383-3p, hsa-miR-3910, hsa-miR-3911,
hsa-miR-3912-3p, hsa-miR-3913-5p, hsa-miR-3916, hsa-miR-3919, hsa-miR-3924, hsa-miR-3925-5p, hsa-miR-3926, hsa-miR-3928-5p, hsa-miR-3929, hsa-miR-3934-5p, hsa-miR-3935, hsa-miR-3937, hsa-miR-3941, hsa-miR-3960, hsa-miR-3973, hsa-miR-3975, hsa-miR-3976, hsa-miR-3977, hsa-miR-409-3p, hsa-miR-410-3p, hsa-miR-411-3p, hsa-miR-411-5p, hsa-miR-421, hsa-miR-422a, hsa-miR-423-3p,
hsa-miR-423-5p, hsa-miR-424-5p, hsa-miR-425-5p, hsa-miR-4251, hsa-miR-4252, hsa-miR-4256, hsa-miR-4257, hsa-miR-4260, hsa-miR-4261, hsa-miR-4262, hsa-miR-4263, hsa-miR-4267, hsa-miR-4268, hsa-miR-4269, hsa-miR-4271, hsa-miR-4272, hsa-miR-4274, hsa-miR-4275, hsa-miR-4278, hsa-miR-4279, hsa-miR-4282, hsa-miR-4283, hsa-miR-4284, hsa-miR-4285, hsa-miR-4287,
hsa-miR-4288, hsa-miR-429, hsa-miR-4291, hsa-miR-4292, hsa-miR-4293, hsa-miR-4298, hsa-miR-4301, hsa-miR-4302, hsa-miR-4305, hsa-miR-4306, hsa-miR-4307, hsa-miR-431-3p, hsa-miR-431-5p, hsa-miR-4311, hsa-miR-4319, hsa-miR-4320, hsa-miR-4323, hsa-miR-4326, hsa-miR-4327, hsa-miR-4329, hsa-miR-4330, hsa-miR-4421, hsa-miR-4422, hsa-miR-4423-5p, hsa-miR-4425,
hsa-miR-4426, hsa-miR-4428, hsa-miR-4429, hsa-miR-4430, hsa-miR-4431, hsa-miR-4432, hsa-miR-4433a-3p, hsa-miR-4433b-3p, hsa-miR-4434, hsa-miR-4435, hsa-miR-4436b-3p, hsa-miR-4439, hsa-miR-4446-5p, hsa-miR-4447, hsa-miR-4450, hsa-miR-4451, hsa-miR-4452, hsa-miR-4453, hsa-miR-4454, hsa-miR-4457, hsa-miR-4458, hsa-miR-4465, hsa-miR-4467, hsa-miR-4469, hsa-miR-4472,
hsa-miR-4476, hsa-miR-4478, hsa-miR-4479, hsa-miR-4480, hsa-miR-4482-5p, hsa-miR-4483, hsa-miR-4484, hsa-miR-4485-5p, hsa-miR-4486, hsa-miR-4487, hsa-miR-4488, hsa-miR-4489, hsa-miR-4495, hsa-miR-449a, hsa-miR-449b-5p, hsa-miR-449c-3p, hsa-miR-449c-5p, hsa-miR-4500, hsa-miR-4503, hsa-miR-4505, hsa-miR-4508, hsa-miR-450a-1-3p, hsa-miR-450a-2-3p, hsa-miR-450b-5p, hsa-miR-4510,
hsa-miR-4511, hsa-miR-4513, hsa-miR-4514, hsa-miR-4516, hsa-miR-4517, hsa-miR-4519, hsa-miR-451b, hsa-miR-452-3p, hsa-miR-4520-3p, hsa-miR-4522, hsa-miR-4524a-3p, hsa-miR-4524a-5p, hsa-miR-4524b-5p, hsa-miR-4525, hsa-miR-4526, hsa-miR-4529-5p, hsa-miR-4531, hsa-miR-4533, hsa-miR-4534, hsa-miR-4535, hsa-miR-4536-5p, hsa-miR-4537, hsa-miR-4538, hsa-miR-454-5p, hsa-miR-455-3p,
hsa-miR-455-5p, hsa-miR-4633-3p, hsa-miR-4635, hsa-miR-4638-3p, hsa-miR-4638-5p, hsa-miR-4639-3p, hsa-miR-4640-3p, hsa-miR-4643, hsa-miR-4644, hsa-miR-4645-3p, hsa-miR-4646-5p, hsa-miR-4647, hsa-miR-4649-3p, hsa-miR-4649-5p, hsa-miR-4650-3p, hsa-miR-4651, hsa-miR-4652-5p, hsa-miR-4656, hsa-miR-4659a-3p, hsa-miR-4659a-5p, hsa-miR-4659b-3p, hsa-miR-4659b-5p, hsa-miR-466, hsa-miR-4661-3p, hsa-miR-4662a-3p,
hsa-miR-4662a-5p, hsa-miR-4662b, hsa-miR-4663, hsa-miR-4664-5p, hsa-miR-4665-5p, hsa-miR-4666a-3p, hsa-miR-4666a-5p, hsa-miR-4667-3p, hsa-miR-4668-3p, hsa-miR-4668-5p, hsa-miR-4670-3p, hsa-miR-4672, hsa-miR-4675, hsa-miR-4676-5p, hsa-miR-4678, hsa-miR-4679, hsa-miR-4680-5p, hsa-miR-4684-5p, hsa-miR-4685-3p, hsa-miR-4687-3p, hsa-miR-4690-3p, hsa-miR-4690-5p, hsa-miR-4692, hsa-miR-4694-3p, hsa-miR-4695-5p,
hsa-miR-4696, hsa-miR-4697-5p, hsa-miR-4698, hsa-miR-4699-5p, hsa-miR-4701-3p, hsa-miR-4701-5p, hsa-miR-4705, hsa-miR-4707-3p, hsa-miR-4708-5p, hsa-miR-4709-3p, hsa-miR-4709-5p, hsa-miR-4711-3p, hsa-miR-4711-5p, hsa-miR-4712-3p, hsa-miR-4713-5p, hsa-miR-4714-5p, hsa-miR-4716-3p, hsa-miR-4719, hsa-miR-4720-5p, hsa-miR-4722-3p, hsa-miR-4722-5p, hsa-miR-4723-3p, hsa-miR-4723-5p, hsa-miR-4724-5p, hsa-miR-4725-3p,
hsa-miR-4728-5p, hsa-miR-4729, hsa-miR-4731-3p, hsa-miR-4732-3p, hsa-miR-4732-5p, hsa-miR-4733-3p, hsa-miR-4733-5p, hsa-miR-4735-5p, hsa-miR-4736, hsa-miR-4738-3p, hsa-miR-4739, hsa-miR-4740-5p, hsa-miR-4741, hsa-miR-4742-3p, hsa-miR-4745-3p, hsa-miR-4747-5p, hsa-miR-4748, hsa-miR-4753-3p, hsa-miR-4755-3p, hsa-miR-4755-5p, hsa-miR-4756-3p, hsa-miR-4756-5p, hsa-miR-4758-3p, hsa-miR-4759, hsa-miR-4762-5p,
hsa-miR-4763-3p, hsa-miR-4766-3p, hsa-miR-4766-5p, hsa-miR-4767, hsa-miR-4768-3p, hsa-miR-4768-5p, hsa-miR-4770, hsa-miR-4772-3p, hsa-miR-4773, hsa-miR-4775, hsa-miR-4776-3p, hsa-miR-4777-5p, hsa-miR-4778-3p, hsa-miR-4779, hsa-miR-4781-3p, hsa-miR-4783-3p, hsa-miR-4784, hsa-miR-4786-3p, hsa-miR-4786-5p, hsa-miR-4789-3p, hsa-miR-4789-5p, hsa-miR-4793-3p, hsa-miR-4795-3p, hsa-miR-4795-5p, hsa-miR-4796-3p,
hsa-miR-4797-5p, hsa-miR-4798-3p, hsa-miR-4799-3p, hsa-miR-4799-5p, hsa-miR-4801, hsa-miR-4802-3p, hsa-miR-4802-5p, hsa-miR-4803, hsa-miR-483-3p, hsa-miR-483-5p, hsa-miR-484, hsa-miR-485-5p, hsa-miR-486-3p, hsa-miR-487b-3p, hsa-miR-488-3p, hsa-miR-488-5p, hsa-miR-490-3p, hsa-miR-491-5p, hsa-miR-493-3p, hsa-miR-494-3p, hsa-miR-497-3p, hsa-miR-497-5p, hsa-miR-498-5p, hsa-miR-4999-3p, hsa-miR-499a-3p,
hsa-miR-499b-3p, hsa-miR-5002-5p, hsa-miR-5003-3p, hsa-miR-5006-3p, hsa-miR-5007-3p, hsa-miR-5008-3p, hsa-miR-5008-5p, hsa-miR-5009-5p, hsa-miR-500b-3p, hsa-miR-501-3p, hsa-miR-5010-3p, hsa-miR-5010-5p, hsa-miR-5011-5p, hsa-miR-502-3p, hsa-miR-502-5p, hsa-miR-503-5p, hsa-miR-504-3p, hsa-miR-505-3p, hsa-miR-505-5p, hsa-miR-507, hsa-miR-508-5p, hsa-miR-5088-3p, hsa-miR-5089-3p, hsa-miR-5089-5p, hsa-miR-5094,
hsa-miR-510-3p, hsa-miR-510-5p, hsa-miR-513a-3p, hsa-miR-513a-5p, hsa-miR-513b-3p, hsa-miR-513b-5p, hsa-miR-513c-3p, hsa-miR-513c-5p, hsa-miR-514a-5p, hsa-miR-514b-5p, hsa-miR-515-3p, hsa-miR-515-5p, hsa-miR-5186, hsa-miR-5189-3p, hsa-miR-5189-5p, hsa-miR-518a-3p, hsa-miR-518a-5p, hsa-miR-518b, hsa-miR-518c-3p, hsa-miR-518d-3p, hsa-miR-518d-5p, hsa-miR-518e-5p, hsa-miR-518f-3p, hsa-miR-518f-5p, hsa-miR-5190,
hsa-miR-5192, hsa-miR-5193, hsa-miR-5194, hsa-miR-5196-5p, hsa-miR-5197-3p, hsa-miR-5197-5p, hsa-miR-519a-5p, hsa-miR-519b-5p, hsa-miR-519c-5p, hsa-miR-519d-3p, hsa-miR-519e-3p, hsa-miR-519e-5p, hsa-miR-520a-5p, hsa-miR-520c-5p, hsa-miR-520d-5p, hsa-miR-520g-3p, hsa-miR-520h, hsa-miR-522-3p, hsa-miR-522-5p, hsa-miR-523-5p, hsa-miR-524-5p, hsa-miR-525-5p, hsa-miR-526a-5p, hsa-miR-526b-5p, hsa-miR-527,
hsa-miR-532-5p, hsa-miR-539-5p, hsa-miR-541-3p, hsa-miR-542-5p, hsa-miR-545-3p, hsa-miR-545-5p, hsa-miR-548a-3p, hsa-miR-548a-5p, hsa-miR-548aa, hsa-miR-548ab, hsa-miR-548ac, hsa-miR-548ad-5p, hsa-miR-548ae-3p, hsa-miR-548ae-5p, hsa-miR-548ah-3p, hsa-miR-548ah-5p, hsa-miR-548aj-3p, hsa-miR-548aj-5p, hsa-miR-548ak, hsa-miR-548am-3p, hsa-miR-548am-5p, hsa-miR-548ao-3p, hsa-miR-548ap-3p, hsa-miR-548ap-5p, hsa-miR-548aq-3p,
hsa-miR-548aq-5p, hsa-miR-548ar-3p, hsa-miR-548ar-5p, hsa-miR-548as-3p, hsa-miR-548as-5p, hsa-miR-548at-3p, hsa-miR-548au-3p, hsa-miR-548au-5p, hsa-miR-548av-3p, hsa-miR-548av-5p, hsa-miR-548aw, hsa-miR-548ay-3p, hsa-miR-548ay-5p, hsa-miR-548az-3p, hsa-miR-548az-5p, hsa-miR-548b-3p, hsa-miR-548b-5p, hsa-miR-548bb-3p, hsa-miR-548bb-5p, hsa-miR-548c-3p, hsa-miR-548c-5p, hsa-miR-548d-3p, hsa-miR-548d-5p, hsa-miR-548e-3p, hsa-miR-548e-5p,
hsa-miR-548f-3p, hsa-miR-548f-5p, hsa-miR-548g-3p, hsa-miR-548g-5p, hsa-miR-548h-3p, hsa-miR-548h-5p, hsa-miR-548i, hsa-miR-548j-3p, hsa-miR-548j-5p, hsa-miR-548k, hsa-miR-548l, hsa-miR-548m, hsa-miR-548n, hsa-miR-548o-3p, hsa-miR-548o-5p, hsa-miR-548p, hsa-miR-548s, hsa-miR-548t-3p, hsa-miR-548t-5p, hsa-miR-548u, hsa-miR-548v, hsa-miR-548w, hsa-miR-548x-3p, hsa-miR-548x-5p, hsa-miR-548y,
hsa-miR-548z, hsa-miR-549a-3p, hsa-miR-550a-3-5p, hsa-miR-550a-3p, hsa-miR-550a-5p, hsa-miR-550b-2-5p, hsa-miR-550b-3p, hsa-miR-551b-5p, hsa-miR-552-5p, hsa-miR-553, hsa-miR-555, hsa-miR-556-5p, hsa-miR-557, hsa-miR-5571-5p, hsa-miR-5572, hsa-miR-5579-3p, hsa-miR-558, hsa-miR-5580-3p, hsa-miR-5581-3p, hsa-miR-5582-3p, hsa-miR-5582-5p, hsa-miR-5583-3p, hsa-miR-5584-5p, hsa-miR-5585-3p, hsa-miR-5586-3p,
hsa-miR-5586-5p, hsa-miR-5587-5p, hsa-miR-5588-5p, hsa-miR-5589-5p, hsa-miR-559, hsa-miR-5590-3p, hsa-miR-5590-5p, hsa-miR-561-3p, hsa-miR-567, hsa-miR-5680, hsa-miR-5681a, hsa-miR-5682, hsa-miR-5683, hsa-miR-5684, hsa-miR-5685, hsa-miR-5689, hsa-miR-5693, hsa-miR-5694, hsa-miR-5696, hsa-miR-5698, hsa-miR-5699-3p, hsa-miR-5699-5p, hsa-miR-570-3p, hsa-miR-5700, hsa-miR-5703,
hsa-miR-573, hsa-miR-574-5p, hsa-miR-575, hsa-miR-576-3p, hsa-miR-576-5p, hsa-miR-577, hsa-miR-5787, hsa-miR-579-3p, hsa-miR-582-5p, hsa-miR-583, hsa-miR-584-3p, hsa-miR-584-5p, hsa-miR-585-5p, hsa-miR-586, hsa-miR-587, hsa-miR-588, hsa-miR-590-3p, hsa-miR-593-5p, hsa-miR-603, hsa-miR-604, hsa-miR-605-3p, hsa-miR-605-5p, hsa-miR-607, hsa-miR-6079, hsa-miR-608,
hsa-miR-6081, hsa-miR-6086, hsa-miR-6088, hsa-miR-610, hsa-miR-612, hsa-miR-6124, hsa-miR-6127, hsa-miR-6128, hsa-miR-6129, hsa-miR-613, hsa-miR-6130, hsa-miR-6131, hsa-miR-6132, hsa-miR-6133, hsa-miR-6134, hsa-miR-615-3p, hsa-miR-616-5p, hsa-miR-6165, hsa-miR-617, hsa-miR-619-3p, hsa-miR-620, hsa-miR-621, hsa-miR-625-5p, hsa-miR-627-3p, hsa-miR-628-5p,
hsa-miR-629-3p, hsa-miR-630, hsa-miR-631, hsa-miR-632, hsa-miR-646, hsa-miR-647, hsa-miR-648, hsa-miR-649, hsa-miR-6499-3p, hsa-miR-650, hsa-miR-6500-3p, hsa-miR-6500-5p, hsa-miR-6501-5p, hsa-miR-6502-5p, hsa-miR-6504-3p, hsa-miR-6504-5p, hsa-miR-6505-3p, hsa-miR-6505-5p, hsa-miR-6506-3p, hsa-miR-6509-5p, hsa-miR-651-3p, hsa-miR-6510-3p, hsa-miR-6510-5p, hsa-miR-6511a-5p, hsa-miR-6512-3p,
hsa-miR-6513-3p, hsa-miR-6513-5p, hsa-miR-6514-3p, hsa-miR-6515-5p, hsa-miR-6516-5p, hsa-miR-652-3p, hsa-miR-653-3p, hsa-miR-653-5p, hsa-miR-654-5p, hsa-miR-655-5p, hsa-miR-661, hsa-miR-663b, hsa-miR-664a-3p, hsa-miR-664b-3p, hsa-miR-665, hsa-miR-670-3p, hsa-miR-670-5p, hsa-miR-671-5p, hsa-miR-6715b-5p, hsa-miR-6716-5p, hsa-miR-6719-3p, hsa-miR-6720-5p, hsa-miR-6721-5p, hsa-miR-6722-3p, hsa-miR-6726-3p,
hsa-miR-6727-3p, hsa-miR-6728-3p, hsa-miR-6729-3p, hsa-miR-6729-5p, hsa-miR-6730-3p, hsa-miR-6730-5p, hsa-miR-6731-5p, hsa-miR-6732-5p, hsa-miR-6733-3p, hsa-miR-6733-5p, hsa-miR-6734-5p, hsa-miR-6736-3p, hsa-miR-6736-5p, hsa-miR-6737-3p, hsa-miR-6737-5p, hsa-miR-6738-5p, hsa-miR-6739-5p, hsa-miR-6740-5p, hsa-miR-6741-3p, hsa-miR-6742-3p, hsa-miR-6742-5p, hsa-miR-6744-5p, hsa-miR-6745, hsa-miR-6747-3p, hsa-miR-6747-5p,
hsa-miR-6748-5p, hsa-miR-6750-5p, hsa-miR-6751-5p, hsa-miR-6752-3p, hsa-miR-6752-5p, hsa-miR-6753-3p, hsa-miR-6753-5p, hsa-miR-6756-3p, hsa-miR-6756-5p, hsa-miR-6757-3p, hsa-miR-6758-5p, hsa-miR-6759-3p, hsa-miR-676-3p, hsa-miR-6760-5p, hsa-miR-6762-5p, hsa-miR-6763-5p, hsa-miR-6764-5p, hsa-miR-6766-5p, hsa-miR-6768-5p, hsa-miR-6769a-5p, hsa-miR-6769b-3p, hsa-miR-6769b-5p, hsa-miR-6770-5p, hsa-miR-6771-3p, hsa-miR-6776-5p,
hsa-miR-6777-5p, hsa-miR-6778-3p, hsa-miR-6778-5p, hsa-miR-6779-5p, hsa-miR-6780a-3p, hsa-miR-6780a-5p, hsa-miR-6780b-5p, hsa-miR-6781-3p, hsa-miR-6781-5p, hsa-miR-6782-5p, hsa-miR-6783-3p, hsa-miR-6783-5p, hsa-miR-6785-5p, hsa-miR-6786-5p, hsa-miR-6788-5p, hsa-miR-6790-3p, hsa-miR-6791-3p, hsa-miR-6791-5p, hsa-miR-6792-5p, hsa-miR-6794-3p, hsa-miR-6794-5p, hsa-miR-6795-5p, hsa-miR-6796-3p, hsa-miR-6797-5p, hsa-miR-6798-5p,
hsa-miR-6799-5p, hsa-miR-6801-5p, hsa-miR-6803-5p, hsa-miR-6804-5p, hsa-miR-6805-5p, hsa-miR-6806-3p, hsa-miR-6807-5p, hsa-miR-6808-5p, hsa-miR-6809-5p, hsa-miR-6810-5p, hsa-miR-6811-3p, hsa-miR-6812-3p, hsa-miR-6812-5p, hsa-miR-6814-5p, hsa-miR-6816-5p, hsa-miR-6817-3p, hsa-miR-6818-5p, hsa-miR-6819-5p, hsa-miR-6821-3p, hsa-miR-6822-3p, hsa-miR-6822-5p, hsa-miR-6825-5p, hsa-miR-6826-3p, hsa-miR-6827-3p, hsa-miR-6828-5p,
hsa-miR-6829-3p, hsa-miR-6831-3p, hsa-miR-6832-3p, hsa-miR-6832-5p, hsa-miR-6833-3p, hsa-miR-6833-5p, hsa-miR-6834-5p, hsa-miR-6835-3p, hsa-miR-6835-5p, hsa-miR-6836-3p, hsa-miR-6836-5p, hsa-miR-6838-5p, hsa-miR-6840-3p, hsa-miR-6841-3p, hsa-miR-6842-3p, hsa-miR-6842-5p, hsa-miR-6843-3p, hsa-miR-6844, hsa-miR-6845-3p, hsa-miR-6845-5p, hsa-miR-6846-5p, hsa-miR-6847-5p, hsa-miR-6848-3p, hsa-miR-6848-5p, hsa-miR-6849-3p,
hsa-miR-6851-5p, hsa-miR-6852-5p, hsa-miR-6854-5p, hsa-miR-6855-3p, hsa-miR-6855-5p, hsa-miR-6856-5p, hsa-miR-6857-3p, hsa-miR-6857-5p, hsa-miR-6858-3p, hsa-miR-6859-5p, hsa-miR-6860, hsa-miR-6863, hsa-miR-6864-3p, hsa-miR-6864-5p, hsa-miR-6866-3p, hsa-miR-6866-5p, hsa-miR-6867-3p, hsa-miR-6867-5p, hsa-miR-6868-3p, hsa-miR-6869-5p, hsa-miR-6870-5p, hsa-miR-6871-5p, hsa-miR-6872-3p, hsa-miR-6873-3p, hsa-miR-6875-3p,
hsa-miR-6875-5p, hsa-miR-6876-5p, hsa-miR-6877-5p, hsa-miR-6879-5p, hsa-miR-6880-5p, hsa-miR-6881-3p, hsa-miR-6881-5p, hsa-miR-6882-5p, hsa-miR-6883-3p, hsa-miR-6883-5p, hsa-miR-6884-5p, hsa-miR-6885-3p, hsa-miR-6885-5p, hsa-miR-6887-5p, hsa-miR-6888-5p, hsa-miR-6889-5p, hsa-miR-6890-3p, hsa-miR-6890-5p, hsa-miR-6893-5p, hsa-miR-6894-5p, hsa-miR-7-1-3p, hsa-miR-7-2-3p, hsa-miR-7-5p, hsa-miR-708-5p, hsa-miR-7106-5p,
hsa-miR-7107-3p, hsa-miR-7108-5p, hsa-miR-7109-3p, hsa-miR-7109-5p, hsa-miR-7110-3p, hsa-miR-7110-5p, hsa-miR-7111-3p, hsa-miR-7111-5p, hsa-miR-7112-3p, hsa-miR-7113-3p, hsa-miR-7114-5p, hsa-miR-7150, hsa-miR-7151-3p, hsa-miR-7152-5p, hsa-miR-7153-3p, hsa-miR-7154-3p, hsa-miR-7157-3p, hsa-miR-7158-3p, hsa-miR-7160-5p, hsa-miR-7161-3p, hsa-miR-7161-5p, hsa-miR-7162-3p, hsa-miR-744-3p, hsa-miR-744-5p, hsa-miR-7515,
hsa-miR-758-5p, hsa-miR-759, hsa-miR-760, hsa-miR-761, hsa-miR-764, hsa-miR-765, hsa-miR-766-3p, hsa-miR-766-5p, hsa-miR-769-5p, hsa-miR-7703, hsa-miR-7705, hsa-miR-7843-3p, hsa-miR-7844-5p, hsa-miR-7845-5p, hsa-miR-7846-3p, hsa-miR-7847-3p, hsa-miR-7850-5p, hsa-miR-7851-3p, hsa-miR-7852-3p, hsa-miR-7854-3p, hsa-miR-7856-5p, hsa-miR-7973, hsa-miR-7974, hsa-miR-7977, hsa-miR-8052,
hsa-miR-8054, hsa-miR-8055, hsa-miR-8057, hsa-miR-8058, hsa-miR-8063, hsa-miR-8066, hsa-miR-8068, hsa-miR-8070, hsa-miR-8071, hsa-miR-8072, hsa-miR-8073, hsa-miR-8075, hsa-miR-8076, hsa-miR-8077, hsa-miR-8081, hsa-miR-8082, hsa-miR-8083, hsa-miR-8084, hsa-miR-8085, hsa-miR-8087, hsa-miR-8088, hsa-miR-8089, hsa-miR-8485, hsa-miR-873-3p, hsa-miR-873-5p,
hsa-miR-875-3p, hsa-miR-876-3p, hsa-miR-877-3p, hsa-miR-877-5p, hsa-miR-887-5p, hsa-miR-888-3p, hsa-miR-888-5p, hsa-miR-889-3p, hsa-miR-891a-3p, hsa-miR-922, hsa-miR-92a-1-5p, hsa-miR-92a-2-5p, hsa-miR-92a-3p, hsa-miR-92b-3p, hsa-miR-93-3p, hsa-miR-93-5p, hsa-miR-935, hsa-miR-939-3p, hsa-miR-939-5p, hsa-miR-940, hsa-miR-941, hsa-miR-9500, hsa-miR-96-3p, hsa-miR-96-5p, hsa-miR-98-3p,
hsa-miR-98-5p, hsa-miR-99a-3p, hsa-miR-99a-5p, hsa-miR-99b-3p, hsa-miR-99b-5p
